Gene list: TOR complex
Species: Homo sapiens
Database: Enrichr library Jensen COMPARTMENTS
Set type: proteins located in a subcellular compartment
Resource: http://compartments.jensenlab.org/

Genes (10):
- SESN2 (sestrin 2)
- PRR5L (proline rich 5 like)
- RPTOR (regulatory associated protein of MTOR complex 1)
- MLST8 (MTOR associated protein MLST8)
- PRR5 (proline rich 5)
- MTOR (mechanistic target of rapamycin kinase)
- MAPKAP1 (MAPK associated protein 1)
- TTI1 (TELO2 interacting protein 1)
- SESN3 (sestrin 3)
- TELO2 (telomere maintenance 2)
